BLTP3B (Homo sapiens): relations recorded in curated interaction databases

BLTP3B interacts with AMOTL1 (IntAct/BioGRID) [PMID 27173435]; ANKFY1 (BioGRID) [PMID 34079125]; ARL6 (BioGRID) [PMID 35844135]; ARL8A (BioGRID) [PMID 35844135]; ATG16L1 (BioGRID) [PMID 37689310]; ATG9A (BioGRID) [PMID 34369648]; ATXN1 (IntAct/BioGRID) [PMID 23275563]; BAGE2 (BioGRID) [PMID 33961781]; CDADC1 (IntAct/BioGRID) [PMID 27173435]; CDC42 (BioGRID) [PMID 31871319]; CDK2 (IntAct/BioGRID) [PMID 26496610]; CHD8 (IntAct/BioGRID) [PMID 26496610]; CLEC16A (BioGRID) [PMID 36538041]; COBLL1 (IntAct/BioGRID) [PMID 27173435]; COX8A (BioGRID) [PMID 34079125]; CT55 (IntAct/BioGRID) [PMID 26186194, 28514442, 33961781]; DCXR (BioGRID) [PMID 33961781]; DIO3 (BioGRID) [PMID 33961781]; DISC1 (IntAct) [PMID 31413325]; DNMT1 (BioGRID) [PMID 29691401]; DOK3 (IntAct/BioGRID) [PMID 26186194, 28514442, 33961781]; DYNLL1 (IntAct/BioGRID) [PMID 20360068, 26496610, 33961781, 35271311]; DYNLL2 (BioGRID) [PMID 33961781, 35271311]; ESR2 (BioGRID) [PMID 29509190]; FAM174A (IntAct/BioGRID) [PMID 28514442, 33961781].
BLTP3B interacts with FBXO10 (BioGRID) [PMID 33961781]; FERMT3 (IntAct/BioGRID) [PMID 26496610]; FGFR1 (IntAct/BioGRID) [PMID 35384245]; FNTB (IntAct/BioGRID) [PMID 26186194, 28514442, 33961781]; FXR1 (IntAct/BioGRID) [PMID 21653829]; GOLGA1 (BioGRID) [PMID 34079125]; IFFO1 (IntAct/BioGRID) [PMID 27173435]; LAMP2 (BioGRID) [PMID 34079125]; LAMTOR1 (BioGRID) [PMID 34079125]; MIF (BioGRID) [PMID 35271311]; MSRB2 (BioGRID) [PMID 33961781]; OCLN (BioGRID) [PMID 34079125]; RAB11A (BioGRID) [PMID 34079125, 37232246]; RAB25 (BioGRID) [PMID 37232246]; RAB2A (BioGRID) [PMID 34079125]; RAB35 (BioGRID) [PMID 34079125]; RAB3B (BioGRID) [PMID 34079125]; RAB4A (BioGRID) [PMID 34079125, 37232246]; RAB5A (IntAct/BioGRID) [PMID 29568061, 34079125]; RAB5B (IntAct/BioGRID) [PMID 26496610]; RAB5C (BioGRID) [PMID 34079125]; RAB8B (IntAct/BioGRID) [PMID 28514442, 33961781]; RAB9A (BioGRID) [PMID 34079125]; RAC1 (BioGRID) [PMID 35271311]; RAC3 (BioGRID) [PMID 31871319].
BLTP3B interacts with RASEF (BioGRID) [PMID 33961781]; RFXANK (IntAct) [PMID 25752541]; RHOA (BioGRID) [PMID 31871319]; RHOG (BioGRID) [PMID 31871319]; RND2 (BioGRID) [PMID 31871319]; RND3 (BioGRID) [PMID 31871319]; SCML1 (IntAct/BioGRID) [PMID 27173435]; SFN (IntAct/BioGRID) [PMID 36931259]; STX6 (BioGRID) [PMID 34079125]; STX7 (BioGRID) [PMID 34079125]; TFRC (BioGRID) [PMID 34709727]; TGOLN2 (IntAct/BioGRID) [PMID 29568061]; TIPARP (BioGRID) [PMID 35439318]; YWHAB (IntAct/BioGRID) [PMID 24255178, 35271311, 36931259]; YWHAE (BioGRID) [PMID 35271311]; YWHAG (IntAct/BioGRID) [PMID 35271311, 36931259]; YWHAH (IntAct/BioGRID) [PMID 35271311, 36931259]; YWHAQ (IntAct/BioGRID) [PMID 35271311, 36931259]; YWHAZ (IntAct/BioGRID) [PMID 26496610, 35271311, 36931259]; ZRANB1 (BioGRID) [PMID 35944360].